Relations of Homo sapiens TMEM31 in curated interaction databases, through Pathway Commons

TMEM31 interacts with ABHD16A (BioGRID) [PMID 32296183]; ABHD5 (BioGRID) [PMID 32296183]; ADRM1 (BioGRID) [PMID 33961781]; AGPAT4 (BioGRID) [PMID 32296183]; AGTRAP (BioGRID) [PMID 32296183]; ANKRD13A (BioGRID) [PMID 33961781]; ANKRD13D (BioGRID) [PMID 33961781]; ANKRD46 (BioGRID) [PMID 32296183]; APOD (BioGRID) [PMID 32296183]; ARFIP2 (BioGRID) [PMID 33961781]; ARV1 (BioGRID) [PMID 32296183]; ATP5MC3 (BioGRID) [PMID 32296183, 33961781]; ATP6V0C (BioGRID) [PMID 32296183]; ATXN3 (BioGRID) [PMID 33961781]; BCAP31 (BioGRID) [PMID 32296183]; BLCAP (BioGRID) [PMID 32296183]; BMP10 (BioGRID) [PMID 32296183]; BNIP1 (BioGRID) [PMID 32296183]; BTN2A2 (BioGRID) [PMID 32296183]; C14orf180 (BioGRID) [PMID 32296183]; C2CD2L (BioGRID) [PMID 32296183]; CALML3 (BioGRID) [PMID 33961781]; CAMLG (BioGRID) [PMID 32296183]; CCDC51 (BioGRID) [PMID 33961781]; CCDC92 (BioGRID) [PMID 33961781].
TMEM31 interacts with CCL4 (BioGRID) [PMID 32296183]; CGRRF1 (BioGRID) [PMID 32296183]; CLDND2 (BioGRID) [PMID 32296183]; CLN5 (BioGRID) [PMID 32296183]; CLRN1 (BioGRID) [PMID 32296183]; CMTM7 (BioGRID) [PMID 32296183]; CNIH3 (BioGRID) [PMID 32296183]; COX14 (BioGRID) [PMID 32296183]; COX20 (BioGRID) [PMID 32296183]; CRYAB (BioGRID) [PMID 33961781]; CTSA (BioGRID) [PMID 32296183]; CTXN3 (BioGRID) [PMID 32296183]; CXCL9 (BioGRID) [PMID 32296183]; CXorf66 (BioGRID) [PMID 32296183]; CYB561A3 (BioGRID) [PMID 32296183]; CYB5R3 (BioGRID) [PMID 32296183]; DEFB103A (BioGRID) [PMID 32296183]; DEFB103B (BioGRID) [PMID 32296183]; DEFB105A (BioGRID) [PMID 32296183]; DEFB105B (BioGRID) [PMID 32296183]; DERL1 (BioGRID) [PMID 32296183]; DERL3 (BioGRID) [PMID 32296183]; DGAT2L6 (BioGRID) [PMID 32296183]; DHRSX (BioGRID) [PMID 32296183]; DNAJC30 (BioGRID) [PMID 32296183].
TMEM31 interacts with EBP (BioGRID) [PMID 32296183]; EHHADH (BioGRID) [PMID 32296183]; EMP1 (BioGRID) [PMID 32296183]; ERG28 (BioGRID) [PMID 32296183]; FAF2 (BioGRID) [PMID 33961781]; FAXDC2 (BioGRID) [PMID 32296183]; FCER1G (BioGRID) [PMID 32296183]; FKBP8 (BioGRID) [PMID 32296183]; FXYD6 (BioGRID) [PMID 32296183]; GIMAP5 (BioGRID) [PMID 32296183]; GJB2 (BioGRID) [PMID 32296183]; GJD4 (BioGRID) [PMID 32296183]; GPR151 (BioGRID) [PMID 32296183]; GUCA2A (BioGRID) [PMID 32296183]; GYPA (BioGRID) [PMID 32296183]; HERPUD2 (BioGRID) [PMID 32296183]; HIGD1C (BioGRID) [PMID 32296183]; HSD17B13 (BioGRID) [PMID 32296183]; HSD3B7 (BioGRID) [PMID 32296183]; IFITM5 (BioGRID) [PMID 32296183]; ITGAM (BioGRID) [PMID 32296183]; LHFPL5 (BioGRID) [PMID 32296183]; LPAR3 (BioGRID) [PMID 32296183]; LRAT (BioGRID) [PMID 32296183]; LY6D (BioGRID) [PMID 32296183].
TMEM31 interacts with MALL (BioGRID) [PMID 32296183]; MFSD14B (BioGRID) [PMID 32296183]; MINDY1 (BioGRID) [PMID 33961781]; MMP14 (BioGRID) [PMID 32296183]; MS4A1 (BioGRID) [PMID 32296183]; NAT8 (BioGRID) [PMID 32296183]; NBR1 (BioGRID) [PMID 33961781]; NINJ1 (BioGRID) [PMID 32296183]; NINJ2 (BioGRID) [PMID 32296183]; NPLOC4 (BioGRID) [PMID 33961781]; NSDHL (BioGRID) [PMID 32296183]; ORMDL2 (BioGRID) [PMID 32296183]; OTOP3 (BioGRID) [PMID 32296183]; OTULINL (BioGRID) [PMID 32296183]; PCNX3 (BioGRID) [PMID 33961781]; PEDS1 (BioGRID) [PMID 32296183]; PEDS1-UBE2V1 (BioGRID) [PMID 32296183]; PLN (BioGRID) [PMID 32296183]; PLP1 (BioGRID) [PMID 32296183]; PLP2 (BioGRID) [PMID 32296183]; PMP22 (BioGRID) [PMID 32296183]; PNLIPRP1 (BioGRID) [PMID 32296183]; PPM1A (BioGRID) [PMID 33961781]; PSMC1 (BioGRID) [PMID 33961781]; PSMC2 (BioGRID) [PMID 33961781].
TMEM31 interacts with PSMC3 (BioGRID) [PMID 33961781]; PSMC4 (BioGRID) [PMID 33961781]; PSMC5 (BioGRID) [PMID 33961781]; PSMC6 (BioGRID) [PMID 33961781]; PSMD1 (BioGRID) [PMID 33961781]; PSMD10 (BioGRID) [PMID 33961781]; PSMD11 (BioGRID) [PMID 33961781]; PSMD12 (BioGRID) [PMID 33961781]; PSMD13 (BioGRID) [PMID 33961781]; PSMD14 (BioGRID) [PMID 33961781]; PSMD2 (BioGRID) [PMID 33961781]; PSMD3 (BioGRID) [PMID 33961781]; PSMD4 (BioGRID) [PMID 33961781]; PSMD6 (BioGRID) [PMID 33961781]; PSMD7 (BioGRID) [PMID 33961781]; PSMD8 (BioGRID) [PMID 33961781]; PTPN1 (BioGRID) [PMID 32296183]; RABEP1 (BioGRID) [PMID 33961781]; RABGEF1 (BioGRID) [PMID 33961781]; RAP1A (BioGRID) [PMID 33961781]; RDH11 (BioGRID) [PMID 32296183]; REEP2 (BioGRID) [PMID 32296183]; REEP4 (BioGRID) [PMID 33961781]; RETREG3 (BioGRID) [PMID 32296183]; RGPD5 (BioGRID) [PMID 33961781].
TMEM31 interacts with RGPD6 (BioGRID) [PMID 33961781]; RHBDD1 (BioGRID) [PMID 33961781]; RHBDD3 (BioGRID) [PMID 33961781]; RNF144A (BioGRID) [PMID 32296183]; RNF19B (BioGRID) [PMID 32296183]; RTN2 (BioGRID) [PMID 33961781]; RTP2 (BioGRID) [PMID 32296183]; SELENOK (BioGRID) [PMID 32296183]; SELENOM (BioGRID) [PMID 32296183]; SERP2 (BioGRID) [PMID 32296183]; SGTA (IntAct/BioGRID) [PMID 25416956, 32296183]; SLC30A8 (BioGRID) [PMID 32296183]; SLC35C2 (BioGRID) [PMID 32296183]; SLC35E4 (BioGRID) [PMID 32296183]; SLC39A6 (BioGRID) [PMID 32296183]; SLC41A1 (BioGRID) [PMID 32296183]; SLC66A2 (BioGRID) [PMID 32296183]; SLC7A14 (BioGRID) [PMID 32296183]; SMAGP (BioGRID) [PMID 32296183]; SMIM1 (BioGRID) [PMID 32296183]; SMIM3 (BioGRID) [PMID 32296183]; SMPD2 (BioGRID) [PMID 32296183]; SNORC (BioGRID) [PMID 32296183]; SPTSSA (BioGRID) [PMID 32296183]; STX12 (BioGRID) [PMID 32296183].
TMEM31 interacts with STX5 (BioGRID) [PMID 32296183]; SYNGR1 (BioGRID) [PMID 32296183]; TAX1BP1 (BioGRID) [PMID 33961781]; TEX264 (BioGRID) [PMID 32296183]; TIMMDC1 (BioGRID) [PMID 32296183]; TMBIM6 (BioGRID) [PMID 32296183]; TMEM107 (BioGRID) [PMID 32296183]; TMEM121 (BioGRID) [PMID 32296183]; TMEM14A (BioGRID) [PMID 32296183]; TMEM14C (BioGRID) [PMID 32296183]; TMEM182 (BioGRID) [PMID 32296183]; TMEM203 (BioGRID) [PMID 32296183]; TMEM208 (BioGRID) [PMID 32296183]; TMEM218 (BioGRID) [PMID 32296183]; TMEM239 (BioGRID) [PMID 32296183]; TMEM242 (BioGRID) [PMID 32296183]; TMEM254 (BioGRID) [PMID 32296183]; TMEM255B (BioGRID) [PMID 32296183]; TMEM44 (BioGRID) [PMID 32296183]; TMEM50A (BioGRID) [PMID 32296183]; TMEM86A (BioGRID) [PMID 32296183]; TMX2 (BioGRID) [PMID 32296183]; TNFRSF10B (BioGRID) [PMID 32296183]; TRARG1 (BioGRID) [PMID 32296183]; TSPAN2 (BioGRID) [PMID 32296183].
TMEM31 interacts with TUBA8 (BioGRID) [PMID 32296183]; TVP23B (BioGRID) [PMID 32296183]; UBAC2 (BioGRID) [PMID 33961781]; UBB (BioGRID) [PMID 33961781]; UBE2J1 (BioGRID) [PMID 32296183]; UBE2V1 (BioGRID) [PMID 32296183]; UBE3A (BioGRID) [PMID 33961781]; UBQLN1 (IntAct/BioGRID) [PMID 25416956, 32296183, 33961781]; UBQLN2 (BioGRID) [PMID 32296183, 33961781]; UBQLN4 (BioGRID) [PMID 33961781]; UBXN7 (BioGRID) [PMID 33961781]; UCHL5 (BioGRID) [PMID 33961781]; UFD1 (BioGRID) [PMID 33961781]; USP36 (BioGRID) [PMID 33961781]; USP5 (BioGRID) [PMID 33961781]; VAMP2 (BioGRID) [PMID 32296183]; VAMP3 (BioGRID) [PMID 32296183]; VAMP5 (BioGRID) [PMID 32296183]; VPS13A (BioGRID) [PMID 33961781]; VPS13C (BioGRID) [PMID 33961781]; VPS13D (BioGRID) [PMID 33961781]; YIF1A (BioGRID) [PMID 32296183]; YIPF6 (BioGRID) [PMID 32296183]; ZFAND2B (BioGRID) [PMID 33961781]; ZFPL1 (BioGRID) [PMID 32296183].
TMEM31 interacts with ZRANB1 (BioGRID) [PMID 33961781].